GOCC_KERATIN_FILAMENT
Mus musculus, MSigDB 2026.2.Mm, GO cellular component

keratin filament

Exact source: GO:0045095

Members (126):
2310079G19Rik, Casp14, Csnk1a1, Eppk1, Fam83h, Fbf1, Gm5414, Gm5478, Gper1, Krt1, Krt10, Krt12, Krt13, Krt14, Krt15, Krt16, Krt17, Krt18, Krt19, Krt2, Krt20, Krt23, Krt24, Krt25, Krt26,
Krt27, Krt28, Krt31, Krt32, Krt33a, Krt33b, Krt34, Krt35, Krt36, Krt39, Krt4, Krt40, Krt42, Krt5, Krt6a, Krt6b, Krt7, Krt71, Krt72, Krt73, Krt75, Krt76, Krt77, Krt78, Krt79,
Krt8, Krt80, Krt81, Krt82, Krt83, Krt84, Krt85, Krt86, Krt87, Krt9, Krt90, Krtap1-3, Krtap1-4, Krtap1-5, Krtap10-10, Krtap10-21, Krtap10-22, Krtap10-23, Krtap10-24, Krtap10-26, Krtap10-27, Krtap10-28, Krtap10-30, Krtap10-31, Krtap10-32,
Krtap10-33, Krtap10-34, Krtap10-35, Krtap10-4, Krtap11-1, Krtap12-1, Krtap12-20, Krtap12-21, Krtap12-22, Krtap12-23, Krtap13, Krtap13-1, Krtap13-20, Krtap13-21, Krtap13-22, Krtap13-23, Krtap13-24, Krtap16-1, Krtap24-1, Krtap26-1, Krtap27-1, Krtap3-1, Krtap3-2, Krtap3-3, Krtap31-1,
Krtap31-2, Krtap31-3, Krtap4-1, Krtap4-13, Krtap4-16, Krtap4-2, Krtap4-20, Krtap4-21, Krtap4-22, Krtap4-23, Krtap4-24, Krtap4-25, Krtap4-26, Krtap4-27, Krtap4-6, Krtap4-7, Krtap4-8, Krtap4-9, Krtap5-25, Krtap9-1, Krtap9-20, Krtap9-21, Krtap9-22, Krtap9-3, Krtap9-5,
Tchp
